Organism: Homo sapiens
Source: CellMarker 2.0
Tissue: Stomach
Condition: Gastric Cancer

Marker genes (26):
- IFNG (interferon gamma): experiment (PMID 34054812)
- BST2 (bone marrow stromal cell antigen 2): experiment (PMID 34054812)
- DGKI (diacylglycerol kinase iota): experiment (PMID 34054812)
- APOD (apolipoprotein D): experiment (PMID 34054812)
- IL22 (interleukin 22): experiment (PMID 34054812)
- SGCB (sarcoglycan beta): experiment (PMID 34054812)
- LRRN3 (leucine rich repeat neuronal 3): experiment (PMID 34054812)
- ATP9A (ATPase phospholipid transporting 9A): experiment (PMID 34054812)
- CMAHP (cytidine monophospho-N-acetylneuraminic acid hydroxylase, pseudogene): reported as CMAH; experiment (PMID 34054812)
- DOK5 (docking protein 5): experiment (PMID 34054812)
- CCL4 (C-C motif chemokine ligand 4): experiment (PMID 34054812)
- EGFL6 (EGF like domain multiple 6): experiment (PMID 34054812)
- IL12RB2 (interleukin 12 receptor subunit beta 2): experiment (PMID 34054812)
- LRP8 (LDL receptor related protein 8): experiment (PMID 34054812)
- DUSP5 (dual specificity phosphatase 5): experiment (PMID 34054812)
- DPP4 (dipeptidyl peptidase 4): experiment (PMID 34054812)
- BTG3 (BTG anti-proliferation factor 3): experiment (PMID 34054812)
- CSF2 (colony stimulating factor 2): experiment (PMID 34054812)
- CD70 (CD70 molecule): experiment (PMID 34054812)
- APBB2 (amyloid beta precursor protein binding family B member 2): experiment (PMID 34054812)
- LTA (lymphotoxin alpha): experiment (PMID 34054812)
- CTLA4 (cytotoxic T-lymphocyte associated protein 4): experiment (PMID 34054812)
- ZBTB32 (zinc finger and BTB domain containing 32): experiment (PMID 34054812)
- CD38 (CD38 molecule): experiment (PMID 34054812)
- SYNGR3 (synaptogyrin 3): experiment (PMID 34054812)
- HBEGF (heparin binding EGF like growth factor): experiment (PMID 34054812)

Cell type: T helper 1(Th1) cell, Stomach, Gastric Cancer
Cell Ontology: CL:0000545
Papers: Immune Landscape of Gastric Carcinoma Tumor Microenvironment Identifies a Peritoneal Relapse Relevant Immune Signature. Frontiers in immunology 2021 (PMID 34054812)
